Organism: Homo sapiens
Source: MSigDB 2026.2.Hs, Human Phenotype Ontology

Members (16):
- RNF31 (ring finger protein 31)
- ITPR3 (inositol 1,4,5-trisphosphate receptor type 3)
- SASH3 (SAM and SH3 domain containing 3)
- KMT2D (lysine methyltransferase 2D)
- KDM6A (lysine demethylase 6A)
- IKZF2 (IKAROS family zinc finger 2)
- AK2 (adenylate kinase 2)
- IL27RA (interleukin 27 receptor subunit alpha)
- PIK3CG (phosphatidylinositol-4,5-bisphosphate 3-kinase catalytic subunit gamma)
- NCKAP1L (NCK associated protein 1 like)
- BCL10 (BCL10 immune signaling adaptor)
- IRF1 (interferon regulatory factor 1)
- TCF3 (transcription factor 3)
- IRF4 (interferon regulatory factor 4)
- COPG1 (coat protein complex I subunit gamma 1)
- NHEJ1 (non-homologous end joining factor 1)

Gene list: HP_ABNORMAL_MEMORY_T_CELL_PROPORTION
Abnormal memory T cell proportion. An abnormal proportion of memory T cells compared to the total number of T cells in the blood. Memory T cells have previously encountered and responded to their cognate antigen and upon a repeated encounter with the antigen can mount a faster and stronger response. [PMID:8450264]
Exact source: HP:0032182
